# Kufor-Rakeb syndrome

Organism: Drosophila melanogaster
Source: Alliance of Genome Resources disease annotations
Evidence codes: IEA electronic annotation

An early-onset Parkinson's disease that is characterized by supranuclear gaze palsy, spasticity, and dementia and has material basis in homozygous or compound heterozygous mutation in the ATP13A2 gene, which encodes a lysosomal type 5 ATPase, on chromosome 1p36.

Associated genes (1):
- anne (anne boleyn): implicated, CEA (P{GD14627}unspecified) PMID:30538141; CEA (P{KK107621}unspecified) PMID:36675288; CEA (P{TRiP.HM05242}unspecified) PMID:30538141; 1 more | implicated via orthology, IEA based on ATP13A2 (Hsa), YPK9 (Sce)

Identifier: DOID:0060556
Synonyms: autosomal recessive Parkinson's disease 9, juvenile-onset; autosomal recessive Parkinson disease 9; autosomal recessive Parkinson disease 9, juvenile onset; KRPPD; KRS; pallidopyramidal degeneration with supranuclear upgaze paresis and dementia
Parent terms: is a autosomal recessive disease; is a early-onset Parkinson's disease; is a syndrome
